Organism: Homo sapiens
Source: miEAA, NPInter mature

microRNAs (1):
hsa-miR-708-3p

microRNA set: GOLGA6L5
